Gene set: PMC3162305__F4
Species: Homo sapiens
Database: Harmonizome dataset PFOCR Pathway Figure Associations 2024
Description: Oncostatin M signaling pathway (Pathway Figure Optical Character Recognition, )
Study: PMC3162305
Link: https://pfocr.wikipathways.org/figures/PMC3162305__F4.html
Set type: pathway
Association: protein-pathway associations extracted from figures in published literature
Measurement: association by literature curation

Genes (9):
- ELK1 (ETS transcription factor ELK1)
- EPAS1 (endothelial PAS domain protein 1)
- GRB2 (growth factor receptor bound protein 2)
- MAK (male germ cell associated kinase)
- MT2A (metallothionein 2A)
- OSM (oncostatin M)
- OSMR (oncostatin M receptor)
- PLAU (plasminogen activator, urokinase)
- TIMP3 (TIMP metallopeptidase inhibitor 3)
